Organism: Schizosaccharomyces pombe
Source: PomBase single-locus phenotype annotations

Genes whose perturbation gives this phenotype (1):
- gln1 (glutamate-ammonia ligase Gln1): gln1-1 (unknown, Not assayed or wild type, Enzyme assay data) PMID:7773104

Phenotype: normal glutamate synthase (NADH) activity
A molecular function phenotype in which the observed rate of glutamate synthase activity using NADH as a cofactor is normal (i.e. indistinguishable from wild type).
Identifier: FYPO:0005473
Synonyms: normal glutamate (reduced nicotinamide adenine dinucleotide) synthase; normal L-glutamate synthase (NADH) activity; normal NADH-dependent glutamate synthase activity
Parent terms: is a normal catalytic activity
